Organism: Xenopus laevis
Source: Gene Ontology annotations
Aspect: biological process
Evidence codes: IEA electronic annotation; ISS sequence or structural similarity

Genes annotated directly: acts upstream of or within, IEA (12):
- bop1.L
- bop1.S
- eif6.L (eukaryotic translation initiation factor 6 L homeolog)
- eif6.S (eukaryotic translation initiation factor 6 S homeolog)
- nsa2.L (NSA2, ribosome biogenesis homolog L homeolog)
- pes1.L
- pes1.S
- sdad1.S (SDA1 domain containing 1 S homeolog)
- wdr12.S (WD repeat domain 12 S homeolog)
- wdr74.L (WD repeat domain 74 L homeolog)
- znf622.L (zinc finger protein 622 L homeolog)
- znf622.S (zinc finger protein 622 S homeolog)

Genes annotated directly: acts upstream of or within, ISS (4):
pak1ip1.S cinp.S tma16.L gtf3a.L

Further genes annotated to more specific terms (6):
- rpf2.S (ribosome production factor 2 homolog S homeolog)
- mrto4.L (MRT4 homolog, ribosome maturation factor L homeolog)
- mrm2.S (mitochondrial rRNA methyltransferase 2)
- rpl35.L (ribosomal protein L35 L homeolog)
- rpl35.S (ribosomal protein L35 S homeolog)
- nop53.L (NOP53 ribosome biogenesis factor L homeolog)

GO term: ribosomal large subunit biogenesis
A cellular process that results in the biosynthesis of constituent macromolecules, assembly, and arrangement of constituent parts of a large ribosomal subunit; includes transport to the sites of protein synthesis.
Identifier: GO:0042273
Synonyms: ribosomal large subunit biogenesis and assembly
Parent terms: is a ribonucleoprotein complex biogenesis; part of ribosome biogenesis
Child terms with annotated genes: ribosomal large subunit assembly (4); maturation of LSU-rRNA (8)
